Organism: Nakaseomyces glabratus CBS 138
Source: Gene Ontology annotations
Aspect: biological process
Evidence codes: IEA electronic annotation

Genes annotated directly (1):
- CAGL0K06325g: acts upstream of or within, IEA

GO term: centromere clustering at the mitotic interphase nuclear envelope
The process in which chromatin, or kinetochores are anchored to the nuclear envelope. This process involves the microtubule cytoskeleton, and nuclear tethering factors and is responsible for the Rabl-like configuration of chromosomes in the interphase nuclei.
Identifier: GO:0072766
Synonyms: kinetochore clustering at the old mitotic spindle pole body
Parent terms: is a chromosome attachment to the nuclear envelope; is a centromere clustering; is a mitotic cell cycle process
